Gene set: H3K4me3 BE2C hg19
Species: Homo sapiens
Database: Enrichr library ENCODE Histone Modifications 2015
Set type: genes marked by a histone modification in a cell type, from ChIP-seq
Resource: http://genome.ucsc.edu/ENCODE/downloads.html

Genes (1594):
RASSF2, PIP4K2B, MIR564, PYM1, ZNF33B, LRRC37A3, CD34, LOC728024, AGBL5, ZNF546, ACBD6, ZFAND5, FRY, PAN3-AS1, ZDHHC11, CORO7-PAM16, AMOTL2, NEXN, PPP2R5A, ING1, IQSEC3, OGFR, MCUR1, SAMD5, SMG7-AS1,
THOC3, MATR3, FUZ, ZNF141, FBXO11, MFSD2B, NRROS, ZIK1, NEURL1, SLC22A5, TAB1, MPHOSPH8, SNORA50C, ERAP1, CASP6, IL4I1, ABCC3, RRP7A, HOATZ, CDHR1, VMA22, CFAP90, PPP2R3C, ARMC8, NFE2,
INPP4A, CXCL2, MTRF1L, RPL23AP7, MAT2A, UBL5, UCP1, GPAT3, C9orf50, SPG7, FAM133A, KNL1, VAMP4, ODAD4, CLSTN1, NIPA1, SECISBP2, ZHX2, CCDC181, APEX2, KATNAL1, MEIS1, IRF5, CARINH, TCF12,
TENM4, OR5E1P, CDCA7L, VWA5B1, SLC12A5, IER3, ALG9, THAP1, SERPINE1, PLEKHH1, GAR1, RABL2A, PRXL2A, DNAJB6, AMER2, IER5, UBTD1, MIS12, SNORD80, ANXA3, JPH1, RAMAC, MAP3K10, SNORD15A, ZNF343,
GDPD5, PRNP, NCOA2, GTF3C4, ZNF815P, EIF4E1B, SIX1, GPR135, NOL4, CORO1B, RNF169, MPZL3, SARM1, SNORA65, MEX3A, SNRPC, FAM185A, LOC646278, C11orf91, TLR3, BST1, ARRDC2, SERP2, LOC100289178, MIR933,
KBTBD3, PRR5-ARHGAP8, ATAD2, ZNF782, KCTD20, TTLL11, RBKS, KLHL23, PLOD2, ADAMTS17, MIR648, THG1L, MFSD1, SMARCA2, ZXDB, CDK6, SUPT7L, TMEM17, SPATA2, MICOS13, ZNHIT1, WDR70, CTXN2, CCDC85A, BID,
ENDOV, RIPPLY2, ZNF354C, TIGD6, SNW1, ADRA1B, MIR574, PANK1, ARMC5, COLEC11, CHRNA3, NIPAL2, AUTS2, SLC27A2, ZNF726, IL1RAPL1, SPATS1, SNORD12C, MIR4687, ERCC6L2, ATF4, LOC338799, MED27, ZNF335, MED16,
PXDC1, COL4A5, COQ6, NPC1, LOC100505854, ZGPAT, EXO1, PGBD2, BDNF, LHPP, IDUA, SLC25A14, PAICS, DBIL5P, DERA, TLE5, SLC16A13, EPC2, DOC2A, SNORA64, GLYCTK, GLUL, SRSF8, B3GNT9, YJU2,
MIR1915, DNALI1, TMEM185B, FAM163A, FLVCR2, PCDHA8, RGS2, TMEM100, TEKT4P2, CDH2, ZSCAN31, SLC35F2, UBQLN1, AKAP13, TOM1L2, CACTIN-AS1, APLP2, TP53BP1, TAF6, LOC284385, TTC21A, RESF1, CCT3, ZEB2-AS1, DLGAP1-AS1,
CTBP2, BTN3A1, TAPBPL, ELP5, CPLX2, BOC, LRFN2, PMS2P1, INCA1, GIMAP2, SLC35A5, ASPHD1, MIR4279, LAPTM4B, FZD6, JAZF1-AS1, CD83, PSMB2, PPP1R14A, MID2, ACTA2, REXO1, DTL, GPM6B, PON2,
SLF2, CFAP221, POLR2J, SCAND3, USP25, TPH2, KCNQ5, CCZ1B, FMNL2, CEP162, FAM234B, LRRTM1, EBLN3P, OCIAD2, C1R, SLAIN1, EFNB2, CHORDC1, DBNL, INO80D, BZW2, PRKCE, FZD2, GSX2, SOX13,
MIR1469, PAN3, DENND1B, FBXL13, PLEKHM1P1, DOCK10, NAGLU, PLEKHA3, RBM20, GPATCH4, TBCK, LYRM4, ALDH5A1, JOSD1, SOX5, ZNF177, MIR483, HSD17B7, ZNF264, LAMB2, AP3S1, ZNF608, B9D2, LGR4, DKK1,
AP3B2, BHLHE22, DLL3, NPR1, MATN3, PARD3B, PFDN4, RAD23B, RCBTB2, CNTNAP2, JADE1, NICN1, RUSC1-AS1, CDK11A, HTT-AS, BCAT2, SLC39A8, LOC439994, PRECSIT, BTN3A2, TICAM1, ST20-AS1, MIR152, SMIM13, CRIP3,
CDK11B, FRAT2, RASGEF1B, NAP1L2, RBIS, REXO4, PEX39, PRR18, SNORA26, SMARCD2, ZNF296, LOC100288974, CAPS2, TSSK3, TVP23B, TNRC18, ARL6, ZNF829, TTC19, CFAP299, LOC100128292, NAGK, LOC340037, ZNF431, JPH2,
ZNF181, NTRK2, LOC440700, SP1, ZNF462, TTC31, BMP4, MYNN, WDR87, INSYN2B, SLC25A51, NAV1, PCDHB6, WASHC2A, C9orf163, FDXACB1, ZNF556, PCDHB14, SUMO2, POC1B-GALNT4, COPS8, TYW5, LNPEP, THUMPD1, DPY19L2P3,
MIGA2, NALF2, GPR150, NUCB1, OCRL, NUDT8, UPF3A, BCL11A, VDR, H2AC20, CORO1A, STX7, MIR3661, MIR760, POM121, GTF2B, METTL2A, CCDC171, SLC7A4, LOC728739, RIMS2, KDM5B, BCL2L12, SLC33A2, LOC100132352,
MACROD2, ZXDA, SLC71A3P, HAR1B, SYVN1, SCCPDH, TRAF1, MC1R, MBNL1-AS1, PPT1, LOC728084, BICD1, RBMS1, PFDN1, LENG8, BCL10, CEP78, LYL1, ETS2, TRIM14, RASEF, USP18, TRIM7, LOC641298, ZNF282,
LOC100128977, MARCHF9, BMS1, SNX21, DYNLT2B, ZNF697, B3GLCT, EXOSC8, ZNF717, PLSCR3, SNORD101, ARRDC4, LINC00954, SLIRP-OT1, ZNF446, KCTD8, PARP9, RNF146, IVD, DGKK, ACBD3, OASL, ZBTB37, LOC100134713, COQ10A,
WASH2P, HEXIM2, ZNF761, MIR1248, CEP44, MOB4, CBLL1, TDRD5, RPL32P3, LOC100505678, TLE2, TMEM130, TTC4, ZNF134, THAP11, PITPNC1, FAM47E-STBD1, ERVFRD-1, GALM, PATZ1, LOC100190938, SDC1, MRGBP, ZNF774, SPEN-AS1,
EPHB1, KAT6A, PAM, ALDOC, FYTTD1, DNMT3A, PIGS, TERF1, ZNF69, PYGO1, PEX12, TNS2, PHKA2, RAB37, KDELR3, NT5C, LOC729678, IL10RA, NPM1, POC1B, SLC30A3, MTFP1, CERT1, LINC02872, ZDHHC9,
ZNF140, CCDC186, GPR137, NEURL3, DNAJC13, RAMP2, SRPX, LOC100288069, SAP30, GLT8D2, PCDHGC4, SYBU, ADAMTS5, LOC100129620, CYP46A1, DDX12P, MIR4523, SNORD16, TFAP2E, HSD17B7P2, GMNC, PEX11A, TSNAXIP1, FOSL1, H3C10,
BTBD9, PAQR5, ACTR5, LOC646851, RPLP1, CPE, SRP54, TMEM196, ZNF559, BTN3A3, SHROOM4, TBX2, LOC100130581, GNG5, MESP1, APOM, NMB, MT1DP, SNORD55, SMPDL3B, FGF5, WDR13, ZNF382, OSGIN1, FLT3LG,
MIR3189, LOC220906, RGS10, ZNF84, RASA1, APAF1, ITFG2, COL25A1, GABRB1, ONECUT1, CC2D2B, MIR4488, LOC100294362, INSR, PRDM1, RAB18, DIS3L, PLEKHJ1, FAM111A, DEF6, RITA1, ZNF16, NPDC1, SIN3A, SLC7A3,
EBF2, CLMP, TMEM11, CHM, COL5A1, SFI1, MIR4754, MDK, XKR5, TBC1D9B, IRAK2, TMEM14B, DAP3, BAK1, FANCC, CCNJ, BIVM, PCDHGB1, MAD1L1, TTC23L, TRIM58, NME6, THAP8, DUSP15, SLC71A2,
SDHAF1, LOC400891, OPRD1, H2BP1, MTTP, FAM120A2P, ZNF890P, MIR4256, NKAPD1, EIF4G3, FAM161B, MUTYH, COL6A5, SAMD4A, ZCCHC14, AGAP2-AS1, STYK1, RNPEP, LIN52, ZNF33A, MINAR1, CAMSAP1, OAZ3, CDH10, PUF60,
FASTKD2, PCNX3, RAB27B, PHRF1, SH2D5, LOC643037, SLC5A6, OGA, ZFP37, IRX6, ZBTB44, YTHDF2, MRC2, TMEM91, IGF2BP3, CD55, ZNF57, LOC402160, CORO7, USP51, SNORD28, LRAT, CHD2, F11R, UPP1,
GAS2, CIRSR, BRF1, PCDHB1, ZMYND12, KIRREL3, LRRC8E, TCN2, GTF2H2C_2, TAF4, ZNF106, NDUFA11, NOTCH2NLA, PTP4A1, MLST8, MT1X, LOC100506783, SUGP2, FLJ35024, SLC35F1, RO60, MOSPD3, LINC00115, NYAP1, MLF2,
TRIM36, LOC286002, ST13, MAPKAPK5-AS1, ARMH1, ZC3H11A, TVP23A, LOC389033, DCAF6, RASL10B, TRIB1, ZNF75A, ARHGEF17, TMED10, SNORD45C, HAUS2, RAPGEF3, LRRC4C, KDM2B, IL15, SLA, CARD10, CCSER1, SQOR, PLEKHG2,
SOX7, FAM86DP, ANAPC1, DUS4L, ARMC6, GCOM1, PTMA, MED14, SLC71A1, NOP53, EPM2A, TBXA2R, RORB, MIR17HG, WBP1, NEK8, MTMR9LP, LIN28B, MIR4784, BMERB1, POM121C, LY6S-AS1, ECPAS, TSC1, SLC37A2,
ZSWIM3, CCDC28B, RLN2, FAHD1, C3orf52, LAPTM4A, CIDECP1, ZC3HAV1L, NACA, HOXD11, CLIP2, LOC100630918, LOC100289509, LOC100505681, METTL6, VSIG10, MPC2, TMEM25, CERS2, GSTM4, ALDH16A1, PPP1R9B, ASXL1, BCR, BRSK1,
SUGP1, CFAP65, SNCB, CREB3L1, MRPL48, CBY1, OAF, LOC729178, CALCB, GABPB1-IT1, CLPSL2, IGFBP6, ARHGEF11, TOR1B, MRPL13, LOC100507466, TMEM132E-DT, LANCL2, TXNRD3, PARP4, SNORA13, LOC100132356, PTCH2, PCDHA2, CAPN1,
SYS1, HSPB8, MEX3B, TRIL, MAP7, ST3GAL1, LRRC57, YES1, MIR4707, KLC2, CUL2, DENND2B, STAMBPL1, CHST3, SETD9, RPRD2, PTPRD, ARHGAP42, MAP3K3, MASTL, LNP1, LOC100128071, BORCS7, WNT3, PRSS12,
WDTC1, HOXA13, SMC2, LOC113230, ZNF689, MX1, MIR4505, NAGPA, SPTSSB, C14orf132, STK32A, THEM4, ZFP64, ELAVL2, XKR7, AP5S1, TMEM144, TMEM167B, PCDHGA1, TTLL9, NUDCD3, CCDC126, CDC25A, LOC257396, SYPL2,
SHISAL2A, RHOC, SNORD26, PRDM10, DIP2A, LSM5, AOX1, DGKG, ANKRD18B, TOB1, GARIN5A, MB21D2, FAM201A, FAM66C, TNFAIP3, LRRC42, MCFD2, LOC595101, HOMER1, PCNA-AS1, GRINA, NCAPD2, CDK13, N4BP2L1, JTB,
SNORD2, RPS10-NUDT3, ZMAT3, ZNRF2P2, TYW1, NFATC4, ANXA4, TRPS1, RFXANK, UBE2B, ARSJ, SERHL2, H2AC25, SLC43A1, LONP2, GPR37, BIRC3, RABL2B, PROCR, CNIH3, NGFR, PPIC, DHRS4, HSPBAP1, H2AC14,
NDUFS3, P3H3, KY, CACNA1C, LOC729177, HEXIM1, UBAC2, NCR3LG1, SLC1A4, MIR3936HG, WHAMMP2, NDN, TMEM230, MMP2, SRP9, RPL27A, TRMT10A, EFNA3, SNORD61, P2RX6, WASHC2EP, CARMIL2, XPNPEP2, SEPTIN7P2, SH3BGRL2,
BORCS7-ASMT, MIXL1, SHISA5, DNAAF19, MTBP, ZNF641, RDX, SCIN, CCDC184, SCYL2, TYW1B, TGOLN2, TGFBR2, NRG2, SNORA17B, DNAAF11, H4C9, ZFAND3, PKN3, NUP153, ADGB, LAMP3, ACADL, H2BC10, PCBD1,
ULK1, GPR158, COL23A1, ZFP69B, BBS9, DGAT2, AHCY, LOC389765, CIMIP5, EWSR1, ADSS1, ARMC10, ST6GAL1, NXPE3, MYZAP, FBN1, ACO2, CGGBP1, FRS2, DEF8, LOC100302650, EED, GRWD1, ZFAS1, LOC100129387,
NIPSNAP3A, CHRM2, MADD, SNORD52, TMEM35B, MIR4799, TIGD7, HOXB7, ARHGAP27, SLC18B1, PLCL1, DMXL1, DNAI1, NHLRC2, CFL2, NRN1, SAMD15, CCDC77, OXSR1, TMEM203, FAM43B, HAGH, GBE1, ARPIN, ZNF799,
TPGS1, FGF14, DYNC2I2, MED20, TPD52, PITX3, SMAD3, ZDHHC22, RPL41, FIZ1, CD24, MIR4674, PTPA, H2AC16, TRERF1, POGLUT2, AK7, CPT1A, MRPL36, PNMT, UBN2, PELP1, LOC220729, CENPN, LOC200726,
TRMU, DYDC2, APOC1P1, DPY19L3, NFE2L2, SS18L1, INKA2, PCDHA10, SSR1, PEF1, NIPSNAP3B, SLC35D2, GPR83, LOC339874, SNAP91, ZNF133, DYNC1LI1, NONO, S100A6, SERF2, HDGF, TEFM, PRELID1, AMZ2P1, WDR83OS,
TMEM151B, DHRS4L1, MIR3143, ACP2, TMEM204, SNORD75, RHBDD3, DYRK2, MDGA1, ST7-AS1, SPATA32, LOC388630, BRPF1, ZFP3, COXFA4L3, DSCR4, PDIA3, CTSV, FIBCD1, MIR1204, SYS1-DBNDD2, SNORD68, NME5, PBX4, ACIN1,
BMPER, IRX3, HAUS4, CNKSR2, DUSP19, USP27X, BAALC-AS2, FAM13C, SNORA48, TMEM272, CNPY2, H2BC13, INSRR, LOC100130700, GJC3, DRC8, SLC6A6, MIR184, SNORA61, CARD8-AS1, TCTN1, LOC387895, ZNF780A, APP, QPCT,
GLIDR, NUBP1, THOC6, TMEM229A, LITAF, ZNF391, SLC35A2, FAM222A, C17orf75, BPHL, LOC100131320, DNAH7, TBCD, NELFA, AXIN2, KCTD10, MIR3928, CPEB2, HLCS, DERL1, TAF3, ARMCX5, ZNF25, GUCY1A1, NRG1,
ART5, IRAG1, EAF1, GORASP1, DGKH, AP1S3, MLXIP, FLJ22184, SPCS1, CTDNEP1, HLA-L, GOLIM4, UBE2V2, CBX3, GPR107, DHX57, SLK, DCPS, ZNF613, TADA3, GPN1, ZNF417, GSTA4, RPL23AP82, ARPIN-AP3S2,
LOC386758, H3C13, MYO5C, GPR68, ZNF763, PNP, NHEG1, APPBP2, ATG12, OTUD1, CENPP, CXXC1, MIR423, CDCA2, MIR3613, SNORD49B, RAB40C, RIBC2, C4orf36, DCLRE1A, ZNRF2P1, FABP5P3, SLC25A45, FAM219B, LOC728613,
PRRT3, ZNF853, GGA1, SNORA24, LOC100286793, DUSP26, ZNF503-AS2, PIGB, P3H4, FAM120C, CIRBP-AS1, SLC2A13, TTC9, EMX2, LOC100131193, OLFM3, VDAC1, SS18L2, TMEM160, SGMS1, NRP2, ZNF587, IKBIP, ING2, GOLGA8B,
ZNF260, PDXDC2P, TRPM4, LOC643339, DVL1, ZNF217, WWTR1-AS1, BCL2L1, GULP1, HNRNPF, LIG1, LOC100128252, CCSAP, DRAM1, CFAP69, CHSY1, DDX21, RPL23AP53, PHYKPL, TMEM198B, DRC7, DNM1, IDNK, SLC35E2B, DTD1,
VTI1B, TLR4, TMTC2, TICAM2, H2BC15, FAHD2B, PRORP, LOC100288198, PHF14, RHEB, STK26, PLPPR1, PSMA7, BCO2, CNOT9, YY1AP1, SFSWAP, ZNF780B, SLC19A3, SQSTM1, LSM11, ACVR2A, PMS2P5, DENND4B, RPRM,
ZNF688, MYCBPAP, ZNF565, ZFTRAF1, SIX4, ERICH6B, ZNF544, HIPK3, LOC100507462, KCNF1, PCDHB4, NEFH, LURAP1, SLC38A6, ISG20, ADIPOR1, LOC100131434, KANK3, CTDSP2, SLC9A7P1, UGT3A2, ZNF493, PARP14, MRPL33, PLAA,
LOC643650, HTRA2, SIX3, HFM1, SETD1A, MOCOS, SCRT2, MRI1, ZNF568, STK11IP, ZNF365, MTRF1, VASN, RARRES1, TMEM140, DHFR2, SMTN, CCNT1, FAM117B, KIAA0586, FXR1, HDGFL3, ADGRV1, CYB5D2, CCDC142,
SPATA17, LOC147804, MEPCE, ZNF2, CFAP298, SNORA63, VPS51, MAP3K6, MIR3184, SH3BGRL, CRISP2, NDUFS7, TOPORS, HTR7, UBE2S, PCSK6, TMEM63A, TAF9, SNHG4, MRPL44, SNORA81, COPA, ZDHHC21, LOC645513, SNORD4A,
CAP2, STXBP5, PTRHD1, PLSCR1, ARAP1, TAF11, HMG20A, LOC100133957, JADE2, PANX2, STX10, KPTN, KMT5B, TOMM20L, PRKCI, SH3RF1, LCLAT1, CASTOR3P, ARMCX4, DECR1, STK33, NRP1, STRN, ZNF529, PCNT,
RIIAD1, ZNF630, LOC100128811, FOCAD, ZNF286B, PPIL6, RPP25, RPS10, SORD, SUZ12P1, ADNP2, TRIM25, ZMYND10, UBTF, LRRC34, CR1L, GTF2A1, GNB4, SLC22A4, LOC400680, BYSL, JAM2, ELOVL5, FRMD4B, PASK,
LOC338651, MIR2682, NR2C2, ELOVL6, LOC100505876, ITGA3, TLE1, C1orf53, CIMIP6, ELL3, RCN3, LOC285484, TRIB3, AACS, RNF112, LINC00473, IFIT5, RPS19, TBC1D30, GRB14, TSPAN8, XKR4, SAMD1, PKP1, HS3ST2,
RPL7A, MINPP1, SCRN3, SNORA3A, RNF138P1, VWA3B, UNC93B1, CCDC110, LOC642846, CACYBP, TMEM123, C18orf54, LOC100507567, ZNF704, ZNF586, ELL2, TRPA1, MSANTD2, CASP10, TRAF5, RNF103-CHMP3, PIANP, MZT2A, CBX3P2, PRIMA1,
ACOT1, TRMT5, TWIST1, CA10, POLL, ARHGAP31, FARS2, ACTL10, CHD3, ME2, JDP2, SLC35A1, CNTNAP4, PPP3R1, LOC645206, RPS8, HYDIN, NSUN4, NFKBIA, SMO, SNRPD3, SHOX2, ZNF714, KBTBD4, ELMOD1,
HSDL1, U2AF2, COX15, LOC100130950, RTTN, CEMIP, TMEM42, LSMEM1, GTF2H2C, SMAD5, PHIP, PLEKHA6, CATSPER2P1, UQCC3, ZNF850, THAP4, HAUS6, GCA, ELAPOR1, SAC3D1, HMGN4, ORC4, SNORD50B, FBXO36, DDX60L,
EIF3F, DEPDC7, PAIP1, SGF29, HSPA6, RSAD2, MOGS, GOLGA4, GNAQ, RALGAPA1, CDAN1, PLOD3, ADAMTS14, LOC100507173, CENPT, ATOSB, GDF7, NUS1, NPRL2, MIR3678, AAR2, NR2F1-AS1, LOC100859930, LOC644145, LOC100128640,
SEPTIN7P9, LRFN4, EPHA3, ENKUR, PIK3AP1, ZNF155, ARL6IP4, UBE3B, ADORA2B, NRSN2, LINC02908, PSMA4, B3GAT2, FXYD6-FXYD2, KCNAB2, ICA1, LDLRAD4, GNG8, TIMM50, LOC100506649, TBC1D2, ABCG2, BCAP29, RSPH3, MYB,
TUBB4B, ZBTB17, CDK12, SUDS3, H2BC12, STPG2, SPACA5, LRRIQ1, SP3, DCBLD1, H2BC26, CBX1, SNTB1, RNF19B, ESYT3, DNAH8, KCNK6, KIF9-AS1, CDC14B, ZNF629, NDOR1, RBM27, HOXD9, ZNF467, GADD45B,
LINC00240, WDR93, SNORD18A, CD47, ZNF628, SMAGP, DCBLD2, AK4, LOC100133315, CLN5, ZNF234, RAC2, SCYL3, PAK6-AS1, GALNT6, LOC100129794, CLN3, HEATR6, PUS10, SPRED1, KLHDC1, YWHAH-AS1, CDC20B, CSF1, SORT1,
RYBP, GPN3, HLA-H, ACTRT3, C22orf39, MIR638, PES1, VDAC2, PIH1D2, ISY1, DDX5, COL14A1, DPCD, RNF185, AXDND1, CRYGD, LTBP3, HECW2, RPS6KA2, SVIL, LOC729234, LAMP5, LAMTOR5, PROX1, MRPS5,
ZSCAN12P1, DPH6, ISY1-RAB43, TP53INP2, TEX22, PGAM1, GARS1, KCTD9, SNORD54, IFT70B, SNORD50A, AGTR1, PPP1R13L, ULBP2, GTF2F1, PLEKHA2, FTL, EIF5A, PTGER1
